Organism: Homo sapiens
Source: Enrichr library Rare Diseases AutoRIF Gene Lists
Set type: genes associated with a disease
Resource: https://amp.pharm.mssm.edu/geneshot/

Genes (83):
- LEFTY2 (left-right determination factor 2)
- NEXMIF (neurite extension and migration factor)
- TCTN1 (tectonic family member 1)
- ENDOU (endonuclease, poly(U) specific)
- PCDH11Y (protocadherin 11 Y-linked)
- EPHA4 (EPH receptor A4)
- HTR2C (5-hydroxytryptamine receptor 2C)
- MARCKS (myristoylated alanine rich protein kinase C substrate)
- EGFR (epidermal growth factor receptor)
- DLG2 (discs large MAGUK scaffold protein 2)
- PSAP (prosaposin)
- NODAL (nodal growth differentiation factor)
- IGF2 (insulin like growth factor 2)
- SHH (sonic hedgehog signaling molecule)
- KIF14 (kinesin family member 14)
- DAZL (deleted in azoospermia like)
- JAM3 (junctional adhesion molecule 3)
- CHD8 (chromodomain helicase DNA binding protein 8)
- PIP (prolactin induced protein)
- ZIC3 (Zic family zinc finger 3)
- MEIS1 (Meis homeobox 1)
- POU3F4 (POU class 3 homeobox 4)
- COL1A2 (collagen type I alpha 2 chain)
- POMT1 (protein O-mannosyltransferase 1)
- MRTFB (myocardin related transcription factor B)
- PKNOX1 (PBX/knotted 1 homeobox 1)
- CFC1 (cryptic, EGF-CFC family member 1)
- DMBX1 (diencephalon/mesencephalon homeobox 1)
- CREB1 (cAMP responsive element binding protein 1)
- NDE1 (nudE neurodevelopment protein 1)
- MSC (musculin)
- PPARGC1A (PPARG coactivator 1 alpha)
- MARCKSL1 (MARCKS like 1)
- TEAD1 (TEA domain transcription factor 1)
- LIF (LIF interleukin 6 family cytokine)
- PCDH11X (protocadherin 11 X-linked)
- RELN (reelin)
- MSX2 (msh homeobox 2)
- TCTN2 (tectonic family member 2)
- LAT2 (linker for activation of T cells family member 2)
- EGF (epidermal growth factor)
- TEF (TEF transcription factor, PAR bZIP family member)
- FLNA (filamin A)
- PLAG1 (PLAG1 zinc finger)
- APOE (apolipoprotein E)
- GHRH (growth hormone releasing hormone)
- NKAIN2 (sodium/potassium transporting ATPase interacting 2)
- DNMT3A (DNA methyltransferase 3 alpha)
- LXN (latexin)
- RAB40AL (RAB40A like)
- OCLN (occludin)
- ZNF407 (zinc finger protein 407)
- APP (amyloid beta precursor protein)
- S100A6 (S100 calcium binding protein A6)
- CDH1 (cadherin 1)
- SLC7A8 (solute carrier family 7 member 8)
- HEYL (hes related family bHLH transcription factor with YRPW motif like)
- AGRP (agouti related neuropeptide)
- HTATIP2 (HIV-1 Tat interactive protein 2)
- INVS (inversin)
- MBP (myelin basic protein)
- FOS (Fos proto-oncogene, AP-1 transcription factor subunit)
- IL10 (interleukin 10)
- S100A10 (S100 calcium binding protein A10)
- LEFTY1 (left-right determination factor 1)
- PGC (progastricsin)
- MSN (moesin)
- DNMT1 (DNA methyltransferase 1)
- KDM1A (lysine demethylase 1A)
- ANG (angiogenin)
- P2RY8 (P2Y receptor family member 8)
- OSM (oncostatin M)
- VANGL2 (VANGL planar cell polarity protein 2)
- DHCR7 (7-dehydrocholesterol reductase)
- MEF2C (myocyte enhancer factor 2C)
- ACVR2B (activin A receptor type 2B)
- PEG3 (paternally expressed 3)
- SLC16A10 (solute carrier family 16 member 10)
- C7 (complement C7)
- TCTN3 (tectonic family member 3)
- GLI3 (GLI family zinc finger 3)
- RBFOX1 (RNA binding fox-1 homolog 1)
- LIFR (LIF receptor subunit alpha)

Gene set: Fetal brain disruption sequence
